Organism: Homo sapiens
Source: Harmonizome dataset GO Biological Process Annotations 2023
Set type: biological process
Association: gene-biological process associations from curated gene annotations
Measurement: association by literature curation

Genes (40):
ACER2, ACTN4, ADAM15, AJAP1, AP1AR, CASK, CDKN2A, CORO1C, CORO2B, CX3CL1, DMTN, EFNA5, FBLN1, FZD4, FZD7, GBP1, GCNT2, HOXA7, ITGB1BP1, JAG1, KANK1, MAP4K4, MELTF, MYOC, NEXMIF,
NF2, NOTCH1, PLET1, PLG, PTPRO, RASA1, RCC2, RHOA, SEMA3E, SPOCK1, SPRY4, TACSTD2, TBCD, THBS1, WNT1

Gene list: negative regulation of cell-substrate adhesion
Any process that decreases the frequency, rate or extent of cell-substrate adhesion. Cell-substrate adhesion is the attachment of a cell to the underlying substrate via adhesion molecules. (Gene Ontology, GO_0010812)
Link: http://amigo.geneontology.org/amigo/term/GO_0010812
